Gene set: TG(22:5(4Z,7Z,10Z,13Z,16Z)/20:4(8Z,11Z,14Z,17Z)/18:3(9Z,12Z,15Z))
Species: Homo sapiens
Database: Harmonizome dataset HMDB Metabolites of Enzymes
Link: http://www.hmdb.ca/metabolites/HMDB55110
Set type: metabolite
Association: protein-metabolite associations by manual literature curation
Measurement: association by literature curation

Genes (34):
- PNPLA3 (patatin like domain 3, 1-acylglycerol-3-phosphate O-acyltransferase)
- LPL (lipoprotein lipase)
- APOA5 (apolipoprotein A5)
- CPT2 (carnitine palmitoyltransferase 2)
- LIPE (lipase E, hormone sensitive type)
- CETP (cholesteryl ester transfer protein)
- MTTP (microsomal triglyceride transfer protein)
- APOA4 (apolipoprotein A4)
- DGAT1 (diacylglycerol O-acyltransferase 1)
- LIPF (lipase F, gastric type)
- MOGAT1 (monoacylglycerol O-acyltransferase 1)
- PNLIPRP1 (pancreatic lipase related protein 1)
- CD36 (CD36 molecule (CD36 blood group))
- MOGAT2 (monoacylglycerol O-acyltransferase 2)
- PNPLA4 (patatin like domain 4, phospholipase and triacylglycerol lipase)
- SLC27A1 (solute carrier family 27 member 1)
- LIPG (lipase G, endothelial type)
- APOC3 (apolipoprotein C3)
- LIPA (lipase A, lysosomal acid type)
- APOB (apolipoprotein B)
- APOA1 (apolipoprotein A1)
- PNLIPRP2 (pancreatic lipase related protein 2 (gene/pseudogene))
- LIPC (lipase C, hepatic type)
- CPT1B (carnitine palmitoyltransferase 1B)
- MGLL (monoglyceride lipase)
- CPT1A (carnitine palmitoyltransferase 1A)
- PLB1 (phospholipase B1)
- CES1 (carboxylesterase 1)
- CEL (carboxyl ester lipase)
- MOGAT3 (monoacylglycerol O-acyltransferase 3)
- PNLIP (pancreatic lipase)
- P4HB (prolyl 4-hydroxylase subunit beta)
- APOE (apolipoprotein E)
- DGAT2 (diacylglycerol O-acyltransferase 2)
